Organism: Homo sapiens
Source: miEAA, NPInter mature

microRNAs (1):
hsa-miR-28-3p

microRNA set: KLHL12
